Organism: Homo sapiens
Source: Harmonizome dataset GO Cellular Component Annotations 2015
Set type: cellular component

Genes (22):
- NXNL1 (nucleoredoxin like 1)
- SNCA (synuclein alpha)
- EMD (emerin)
- DHCR7 (7-dehydrocholesterol reductase)
- RAE1 (ribonucleic acid export 1)
- LTC4S (leukotriene C4 synthase)
- SIGMAR1 (sigma receptor chaperone 1)
- ITPR3 (inositol 1,4,5-trisphosphate receptor type 3)
- GUCY2F (guanylate cyclase 2F, retinal)
- SYNE3 (spectrin repeat containing nuclear envelope family member 3)
- CPTP (ceramide-1-phosphate transfer protein)
- SYNE1 (spectrin repeat containing nuclear envelope protein 1)
- SYNE2 (spectrin repeat containing nuclear envelope protein 2)
- DMPK (DM1 protein kinase)
- RETSAT (retinol saturase)
- GUCY2D (guanylate cyclase 2D, retinal)
- KASH5 (KASH domain containing 5)
- TMEM109 (transmembrane protein 109)
- PSEN1 (presenilin 1)
- NAV3 (neuron navigator 3)
- LRPPRC (leucine rich pentatricopeptide repeat containing)
- GHRHR (growth hormone releasing hormone receptor)

Gene set: nuclear outer membrane
The outer, i.e. cytoplasm-facing, lipid bilayer of the nuclear envelope; continuous with the endoplasmic reticulum of the cell and sometimes studded with ribosomes. (Gene Ontology, GO_0005640)
Link: http://amigo.geneontology.org/amigo/term/GO:0005640
